Gene set: g1
Species: Homo sapiens
Database: Harmonizome dataset Phosphosite Textmining Biological Term Annotations
Set type: biological term
Association: protein-biological term associations by occurrence of biological term in abstracts of publications describing phosphosite on protein
Measurement: association by text-mining

Genes (165):
GNAZ, ATF2, PARP10, TOB1, CEBPB, NEK9, MITF, SREBF1, BCL2, FBXW5, LMNB2, RARA, AKAP1, TP53, CDK6, BRCA1, CREBBP, SLBP, ERF, SGK1, TP53BP1, ARID4A, RAD17, RB1, STK38L,
CDK2, HBP1, FBXO31, MAPKAPK2, PTEN, RACK1, NBN, BIRC5, ORC2, BCL2L11, FOXO4, CHEK2, MDM2, FOXO1, AR, CDC6, EEF2, BAD, SMC1A, WEE1, FEN1, MCTS1, SMAD3, CDK1, UHRF1,
ELAVL1, MYL12B, JUNB, NUCLEOLIN, ZBTB16, MAPK14, LIG1, MAPK1, PRKAR1A, E2F5, TAF7, NPAT, MYC, LIMK1, STRADA, TFCP2, CDT1, RBBP8, BARD1, GSK3B, CTNNB1, MYOD1, RPS6KB1, EIF2S1, PLK2,
CHEK1, AKAP12, H2AX, PDPK1, YY1, MCM4, RBL2, CCND1, NCF1, CCNE2, ATP4A, UBTF, DLG1, RPA2, H1-5, CDC25C, KIF11, E2F1, FADD, HELB, ACIN1, ID3, NF2, NR3C1, CDC25B,
WEE2, PGR, FOXO3, AKT1, MTOR, ABL1, YWHAZ, KHDRBS3, ELF4, LGALS3, ITGB1, SKP2, H1-2, RPS6, FOS, PPP1R2, GSK3A, CDKN2A, PTPN11, NSUN2, TCF3, RUNX1, STK11, JUN, PTHLH,
H3C1, USP37, CDK4, POU1F1, CDKN1A, ELK1, POLR2A, ATM, DYNLT1, MDM4, RBL1, MAPK3, FBXW7, CDKN1B, NPM1, PIK3R1, APP, EIF5, STT3A, RPTOR, LAT, FBXO5, RAG2, MAPRE3, EGFR,
TOP2A, TSC2, RUNX2, MYBL2, HNRNPA1, TP73, STK38, STAT3, MCM3, EIF4EBP1, VIM, EEF2K, CDC20, USF1, RASSF1
